Relations of Homo sapiens KMT2B in MSigDB transcription factor motif sets, through Pathway Commons

KMT2B has its expression controlled by AR; CEBPA; DBP; DDIT3; ETS2; LEF1; MAZ; MYB; NR3C1; SP1; SPI1; SREBF1.